GTF2F2
Homo sapiens, Enrichr library Enrichr Submissions TF-Gene Coocurrence

Set type: genes that most often occur with a transcription factor in gene lists submitted by users
Resource: http://amp.pharm.mssm.edu/Enrichr

Genes (299):
ABCE1, ACTB, ADK, AHCY, AK2, ALDOA, ANXA1, ANXA2, ANXA3, ANXA5, ARF4, ASNS, AURKA, AURKB, BHLHE40, BIRC5, BRIX1, BZW2, C1QBP, CACYBP, CCDC86, CCN2, CCNA2, CCNB1, CCND1,
CCT2, CCT3, CCT4, CCT5, CCT6A, CCT7, CCT8, CDC20, CDK1, CDK4, CDK6, CDKN1A, CELSR1, CHEK2, CISD2, CKS1B, CKS2, CORO1C, CSE1L, CSTB, CTDSP2, CTPS1, CYCS, DDIT4, DDOST,
DDR2, DDX10, DDX18, DDX21, DDX39A, DEK, DHX15, DKC1, DNAJA1, DNPEP, DPYSL2, DUSP1, EBNA1BP2, EEF1A1, EEF1E1, EGR1, EIF1, EIF2B3, EIF2S1, EIF2S2, EIF3A, EIF3B, EIF3E, EIF4A1, EIF5,
EIF5A, ENO1, EPRS1, ERH, ETF1, EXOSC8, EZR, FABP5, FANCA, FARSB, FBL, FEN1, FKBP4, FKBP5, FLNB, FOS, FTH1, G3BP1, GAPDH, GARS1, GMNN, GNL3, GPI, GSPT1, GTPBP4,
H1-2, H2AX, H2AZ1, HAT1, HDAC2, HMGA1, HMGB1, HMGB2, HNRNPA1, HNRNPA2B1, HNRNPAB, HNRNPC, HNRNPD, HNRNPM, HOOK1, HOOK2, HSP90AA1, HSP90AB1, HSPA4, HSPA5, HSPA8, HSPA9, HSPB1, HSPD1, HSPE1,
HSPH1, IARS1, ILF2, IMPDH2, IPO5, ITM2C, JPT1, JUN, KARS1, KIF11, KLF6, KPNA2, KPNB1, LDHA, LGALS1, LMNB1, LRIG1, LSM3, LTV1, LYAR, MAD2L1, MAT2A, MCM2, MCM3, MCM4,
MCM5, MCM6, MCM7, METAP2, MLF2, MRPL12, MRPL15, MRPL41, MRPS12, MRPS7, MRTO4, MTHFD1, MTHFD2, MYC, MYH9, NAP1L1, NASP, NCOA3, NHP2, NIFK, NIP7, NME1, NOLC1, NOP2, NOP56,
NOP58, NPM1, NPM3, NUCLEOLIN, NUDC, ODC1, PA2G4, PABPC1, PAK1IP1, PARP1, PBK, PCNA, PDPK1, PFN1, PGK1, PHGDH, PIGU, PITRM1, PKM, PKN1, PNO1, POLR1B, POLR1G, POLR2D, POMP,
PPA1, PRC1, PRDX1, PRMT1, PRMT5, PRNP, PSAT1, PSMA1, PSMA3, PSMA4, PSMA5, PSMA6, PSMA7, PSMB1, PSMB2, PSMB3, PSMB5, PSMB7, PSMC2, PSMD12, PSMD14, PSMD7, PTGES3, PXDN, RAN,
RANBP1, RARS1, RFC3, RFC4, RPF2, RPL12, RPL23, RPL27, RPL35, RPL5, RPS10, RPS14, RPS21, RPS24, RPS25, RPS27A, RPS27L, RPS3, RPS5, RPS6, RRM1, RRM2, RRP12, RRP15, RRS1,
RSL1D1, RUVBL1, S100A10, SERBP1, SET, SF3A3, SGK1, SLC25A5, SLC2A1, SLC7A5, SMC4, SNRPA1, SNRPB, SNRPD1, SNRPD2, SNRPF, SOAT2, SRM, SRSF1, SRSF2, SRSF3, SRSF7, SSRP1, STIP1, STMN1,
STRAP, SYNCRIP, TCP1, TFDP1, TFRC, TMPO, TOP2A, TPI1, TPT1, TRA2B, TRAF3, TSC22D1, TUBA1A, TUBA1B, TUBB, UBE2C, UCHL3, UCK2, VIM, VRK1, WDR43, XPO1, YBX1, YBX3
